Organism: Homo sapiens
Source: Enrichr library Jensen COMPARTMENTS
Set type: proteins located in a subcellular compartment
Resource: http://compartments.jensenlab.org/

Genes (21):
- DKFZP686D09174
- PSMA1 (proteasome 20S subunit alpha 1)
- PSMA2 (proteasome 20S subunit alpha 2)
- PSMA3 (proteasome 20S subunit alpha 3)
- PSMA4 (proteasome 20S subunit alpha 4)
- PSMA5 (proteasome 20S subunit alpha 5)
- PSMA6 (proteasome 20S subunit alpha 6)
- PSMA7 (proteasome 20S subunit alpha 7)
- PSMA8 (proteasome 20S subunit alpha 8)
- PSMB1 (proteasome 20S subunit beta 1)
- PSMB10 (proteasome 20S subunit beta 10)
- PSMB11 (proteasome subunit beta 11)
- PSMB2 (proteasome 20S subunit beta 2)
- PSMB3 (proteasome 20S subunit beta 3)
- PSMB4 (proteasome 20S subunit beta 4)
- PSMB5 (proteasome 20S subunit beta 5)
- PSMB6 (proteasome 20S subunit beta 6)
- PSMB8 (proteasome 20S subunit beta 8)
- PSMB9 (proteasome 20S subunit beta 9)
- PSME4 (proteasome activator subunit 4)
- PSMF1 (proteasome inhibitor subunit 1)

Set: Proteasome core complex
